Organism: Sus scrofa
Source: Gene Ontology annotations
Aspect: biological process
Evidence codes: IBA biological aspect of ancestor; IEA electronic annotation

Genes annotated directly (4):
- DCSTAMP (dendrocyte expressed seven transmembrane protein): involved in, IEA
- TCTA (T cell leukemia translocation altered): involved in, IBA; IEA
- SH3PXD2A (SH3 and PX domains 2A): involved in, IEA
- CD81 (CD81 molecule): involved in, IEA

GO term: osteoclast fusion
The plasma membrane fusion process that results in fusion of mononuclear osteoclasts to form a multinuclear osteoclast.
Identifier: GO:0072675
Parent terms: is a syncytium formation by cell-cell fusion; part of multinuclear osteoclast differentiation
